retina (part 4 of 9)
Mus musculus, Alliance of Genome Resources curated wild-type expression

Identifier: EMAPA:17168
Parent terms: part of eye; part of eye posterior segment
Child terms with annotated genes: embryonic fissure (4); intraretinal space (3); optic disc (16); neural retina (2455); retina epithelium (667); retina limiting lamina (6); retina blood vessel (20)
Aspect: anatomical structure
Further genes annotated only to more specific terms: 1128

Genes expressed here, continued:
- Ift140: (TS23, knock-in reporter) PMID:23418020
- Mtr: (TS22, RNA in situ) PMID:14681479
- Fmnl3: (TS28, RT-PCR) PMID:31609468; (TS27, RT-PCR) PMID:31609468; 1 more
- Rgs4: (TS28, knock-in reporter)
- Polb: (TS28, RT-PCR) PMID:27172884; (TS21, RT-PCR) PMID:27172884
- Tal1: (TS19, immunohistochemistry) PMID:8118024
- Cpne3: (TS28, RT-PCR) PMID:23341629
- Col18a1: (TS23, RNA in situ) PMID:21267068; (TS22, RNA in situ) PMID:14681479
- Ippk: (TS22, RNA in situ) PMID:14681479
- Dusp3: (TS28, RNA in situ) PMID:16602821
- Ctsc: (TS23, RNA in situ) PMID:16602821; (TS28, RNA in situ) PMID:16602821
- Syt11: (TS22, RNA in situ) PMID:14681479
- Cpt1a (carnitine palmitoyltransferase 1a, liver): (TS21, RNA in situ) PMID:30333037; (TS21, RT-PCR) PMID:30333037; 1 more
- Actr10: (TS22, RNA in situ) PMID:14681479
- Arhgap23: (TS28, RT-PCR) PMID:31609468; (TS24, RT-PCR) PMID:31609468; 1 more
- Otub1 (OTU domain, ubiquitin aldehyde binding 1): (TS21, RNA in situ) PMID:15618518
- Bcat1: (TS22, RNA in situ) PMID:14681479
- Zrsr2-ps1: (TS21, RNA in situ) PMID:16033648; (TS27, RNA in situ) PMID:16033648
- Exoc4: (TS28, RT-PCR) PMID:23341629
- Vsx1 (visual system homeobox 1): (TS28, RT-PCR) PMID:21779340; (TS28, RT-PCR) PMID:21437200; 3 more
- Map2k1 (mitogen-activated protein kinase kinase 1): (TS22, RNA in situ) PMID:14681479
- Tff3: (TS25, immunohistochemistry) PMID:28485250; (TS23, immunohistochemistry) PMID:28485250; 3 more
- Fhl1: (TS22, RNA in situ) PMID:14681479; (TS27, RT-PCR) PMID:17044933; 6 more
- Ak2 (adenylate kinase 2): (TS22, RNA in situ) PMID:14681479
- Spen: (TS21, RNA in situ) PMID:16033648; (TS21, RT-PCR) PMID:29977079; 1 more
- Fads2: (TS28, RT-PCR) PMID:23341629
- Wnt1 (WNT family member 1): (TS28, RNA in situ) PMID:16602821; (TS23, RNA in situ) PMID:16602821
- Ccnc: (TS23, RNA in situ) PMID:16602821; (TS28, RNA in situ) PMID:16602821
- Rorb: (TS28, knock-in reporter) PMID:19805139; (TS28, RNA in situ) PMID:16602821; 6 more
- Cyp19a1 (cytochrome P450, family 19, subfamily a, polypeptide 1): (TS23, RNA in situ) PMID:16602821; (TS28, RNA in situ) PMID:16602821
- Adcy5: (TS22, RNA in situ) PMID:14681479
- Foxq1: (TS21, RNA in situ) PMID:15618518
- Sncg: (TS28, northern) PMID:14585981; (TS28, RNA in situ) PMID:16602821; 2 more
- Gli1: (TS22, RT-PCR) PMID:14973295; (TS23, RNA in situ) PMID:34353359; 5 more
- Rapsn: (TS28, RNA in situ) PMID:16602821; (TS23, RNA in situ) PMID:16602821
- Baalc (brain and acute leukemia, cytoplasmic): (TS28, RNA in situ) PMID:16602821
- Bcl10: (TS28, RNA in situ) PMID:16602821; (TS23, RNA in situ) PMID:16602821
- Synm: (TS25, immunohistochemistry) PMID:16817202; (TS21, immunohistochemistry) PMID:16817202; 2 more
- Prrx2: (TS27, RNA in situ) PMID:15618518
- Zcrb1: (TS27, RNA in situ) PMID:16033648; (TS21, RNA in situ) PMID:16033648
- Ccar2: (TS26, RNA in situ) PMID:15226823; (TS24, RNA in situ) PMID:15226823
- Guca1a: (TS23, RNA in situ) PMID:16602821; (TS28, RNA in situ) PMID:16602821; 1 more
- Ppp6c: (TS28, RNA in situ) PMID:16602821; (TS23, RNA in situ) PMID:16602821
- Pcdhb9: (TS28, RT-PCR) PMID:18279309; (TS24, RT-PCR) PMID:18279309
- Fars2: (TS22, RNA in situ) PMID:14681479
- Fer: (TS28, RNA in situ) PMID:16602821
- Mir25: (TS26, RT-PCR) PMID:17597072; (TS27, RT-PCR) PMID:17597072; 2 more
- Chpt1: (TS27, RT-PCR) PMID:31609468; (TS28, RT-PCR) PMID:31609468; 1 more
- Ildr2: (TS28, RT-PCR) PMID:23341629
- Efna3: (TS23, RNA in situ) PMID:16602821; (TS22, RNA in situ) PMID:14681479; 1 more
- Ccl5 (C-C motif chemokine ligand 5): (TS28, RNA in situ) PMID:16602821
- Prkcz (protein kinase C, zeta): (TS22, RNA in situ) PMID:14681479; (TS24, immunohistochemistry) PMID:25636444; 2 more
- Bhlhb9: (TS28, RT-PCR) PMID:23341629
- Smarca1: (TS28, RNA in situ) PMID:16602821; (TS23, RNA in situ) PMID:16602821
- Stra6: (TS23, RNA in situ) PMID:16602821; (TS21, RNA in situ) PMID:9203140; 2 more
- Rnpepl1: (TS23, RNA in situ) PMID:16602821; (TS28, RNA in situ) PMID:16602821
- Ccnl2: (TS22, RNA in situ) PMID:14681479
- Chst3: (TS28, knock-in reporter)
- Mtmr7: (TS23, RNA in situ) PMID:16602821; (TS28, RNA in situ) PMID:16602821; 1 more
- Nae1 (NEDD8 activating enzyme E1 subunit 1): (TS28, RNA in situ) PMID:16602821
- Dbnl: (TS28, RNA in situ) PMID:16602821; (TS23, RNA in situ) PMID:16602821
- Prickle1: (TS21, RNA in situ) PMID:23420014; (TS28, RT-PCR) PMID:23420014; 7 more
- Shh: (TS27, western) PMID:18417110; (TS27, western) PMID:9053312; 11 more
- Hace1: (TS23, RNA in situ) PMID:16602821; (TS28, RNA in situ) PMID:16602821
- Hhip: (TS27, RT-PCR) PMID:18417110; (TS27, RNA in situ) PMID:18417110; 3 more
- Serpinh1: (TS21, RNA in situ) PMID:8944545; (TS28, RNA in situ) PMID:16602821
- Gabpa: (TS22, RNA in situ) PMID:14681479
- Ewsr1 (Ewing sarcoma breakpoint region 1): (TS27, RNA in situ) PMID:16033648; (TS21, RNA in situ) PMID:16033648
- Stmp1 (short transmembrane mitochondrial protein 1): (TS20, RNA in situ) PMID:36368158
- Bclaf3: (TS23, RNA in situ) PMID:16602821; (TS28, RNA in situ) PMID:16602821
- Sos1 (SOS Ras/Rac guanine nucleotide exchange factor 1): (TS23, RNA in situ) PMID:16602821; (TS28, RNA in situ) PMID:16602821
- Onecut3: (TS22, RNA in situ) PMID:14681479
- Dnd1: (TS27, RNA in situ) PMID:16033648; (TS21, RNA in situ) PMID:16033648
- Sptlc2: (TS22, RNA in situ) PMID:14681479
- Ephb2: (TS17, immunohistochemistry) PMID:8134103; (TS28, RNA in situ) PMID:16602821; 4 more
- Cacng3: (TS28, RNA in situ) PMID:16602821; (TS23, RNA in situ) PMID:16602821
- Becn1: (TS23, RNA in situ) PMID:16602821; (TS28, RNA in situ) PMID:16602821
- Hgd: (TS22, RNA in situ) PMID:14681479
- 2010015M23Rik: (TS27, RNA in situ) PMID:16033648
- Eya1: (TS19, RNA in situ) PMID:9006082; (TS20, RNA in situ) PMID:9006082; 1 more
- Septin5: (TS22, RNA in situ) PMID:14681479
- Igf2bp3: (TS21, RNA in situ) PMID:16033648; (TS27, RNA in situ) PMID:16033648
- Rdh12: (TS28, western) PMID:18326732; (TS28, RT-PCR) PMID:19805139; 1 more
- Ptbp2: (TS27, RNA in situ) PMID:16033648; (TS22, RNA in situ) PMID:14681479; 1 more
- Ccl7: (TS28, RNA in situ) PMID:16602821
- Pank1: (TS22, RNA in situ) PMID:14681479
- Rcan1: (TS22, RNA in situ) PMID:14681479
- Sufu (SUFU negative regulator of hedgehog signaling): (TS23, RNA in situ) PMID:16602821; (TS28, RNA in situ) PMID:16602821
- Pou6f1: (TS28, RNA in situ) PMID:16602821
- Scamp5: (TS28, RNA in situ) PMID:15226823; (TS27, RNA in situ) PMID:15226823; 2 more
- Rab11fip4: (TS24, RNA in situ) PMID:17089410
- Csrp2: (TS27, RNA in situ) PMID:15618518; (TS21, RNA in situ) PMID:15618518
- Adamts5: (TS28, knock-in reporter); (TS22, RNA in situ) PMID:14681479
- Wnt6: (TS22, RNA in situ) PMID:14681479
- Pou5f1: (TS23, RNA in situ) PMID:16602821; (TS28, RNA in situ) PMID:16602821
- Ddah1: (TS28, RNA in situ) PMID:15226823
- Celsr2: (TS28, knock-in reporter)
- Afg2b: (TS28, RT-PCR) PMID:21779340
- Pik3c2b: (TS22, RNA in situ) PMID:14681479
- Gba1: (TS24, RNA in situ) PMID:11749048; (TS22, RNA in situ) PMID:11749048
- Sema5a: (TS28, RNA in situ) PMID:16602821; (TS22, RNA in situ) PMID:14681479; 1 more
- Tfpi: (TS23, RNA in situ) PMID:16602821; (TS28, RNA in situ) PMID:16602821
- Gabrr3: (TS23, RNA in situ) PMID:16602821; (TS28, RNA in situ) PMID:16602821
- Vat1l: (TS28, RNA in situ) PMID:16602821
- Pold1: (TS22, RNA in situ) PMID:14681479
- Adipor2: (TS28, knock-in reporter)
- Stmn4: (TS22, RNA in situ) PMID:14681479
- Mxd1: (TS22, RNA in situ) PMID:14681479
- Rai1: (TS23, RNA in situ) PMID:16602821; (TS28, RNA in situ) PMID:16602821
- Cd9: (TS28, RT-PCR) PMID:23341629
- Optn: (TS28, northern) PMID:16569640; (TS22, RNA in situ) PMID:14681479; 1 more
- Ctnnd1: (TS23, RNA in situ) PMID:16602821; (TS28, RNA in situ) PMID:16602821
- Dhx57: (TS28, RNA in situ) PMID:16602821
- Atrip: (TS23, RT-PCR) PMID:32994318; (TS28, RT-PCR) PMID:32994318; 1 more
- Mrpl44: (TS21, RNA in situ) PMID:16033648; (TS27, RNA in situ) PMID:16033648
- Bco1: (TS22, RNA in situ) PMID:14681479
- Ipo9: (TS27, RNA in situ) PMID:15226823
- Cck: (TS28, RNA in situ) PMID:16602821
- Reln: (TS28, RNA in situ) PMID:16602821; (TS22, RNA in situ) PMID:9182958; 5 more
- Dtx4: (TS28, RT-PCR) PMID:23341629; (TS23, RNA in situ) PMID:16602821; 2 more
- Myef2: (TS27, RNA in situ) PMID:16033648; (TS21, RNA in situ) PMID:16033648
- Mcf2l: (TS27, RNA in situ) PMID:15226823
- Cxcl12: (TS28, RNA in situ) PMID:16602821
- Pgam1: (TS22, RNA in situ) PMID:17626619; (TS22, RNA in situ) PMID:14681479
- Ube4b: (TS22, RNA in situ) PMID:14681479
- Cntfr: (TS23, RNA in situ) PMID:16602821; (TS28, RNA in situ) PMID:16602821
- Brsk2 (BR serine/threonine kinase 2): (TS28, RNA in situ) PMID:15226823
- Rnf38: (TS28, RT-PCR) PMID:31609468; (TS27, RT-PCR) PMID:31609468; 1 more
- Extl3 (exostosin-like glycosyltransferase 3): (TS22, RNA in situ) PMID:14681479
- Chl1: (TS28, RNA in situ) PMID:16602821
- Prmt8: (TS27, RNA in situ) PMID:16033648
- Rufy2: (TS27, RNA in situ) PMID:16033648; (TS21, RNA in situ) PMID:16033648
- Plk3: (TS23, RNA in situ) PMID:16602821; (TS28, RNA in situ) PMID:16602821
- Itln1: (TS28, immunohistochemistry) PMID:15222482
- Csnk1d: (TS28, RNA in situ) PMID:16602821; (TS23, RNA in situ) PMID:16602821
- Poll: (TS21, RT-PCR) PMID:27172884; (TS28, RT-PCR) PMID:27172884
- Prkag2 (protein kinase, AMP-activated, gamma 2 non-catalytic subunit): (TS22, RNA in situ) PMID:14681479
- Zc3h4: (TS27, RNA in situ) PMID:15226823
- Zfyve19: (TS23, RNA in situ) PMID:16602821; (TS28, RNA in situ) PMID:16602821
- Pnp: (TS23, RNA in situ) PMID:21267068; (TS22, RNA in situ) PMID:14681479
- Fabp4: (TS28, RNA in situ) PMID:16602821; (TS23, RNA in situ) PMID:16602821
- Son: (TS21, RNA in situ) PMID:16033648; (TS27, RNA in situ) PMID:16033648; 1 more
- Thsd7a: (TS28, RNA in situ) PMID:16602821; (TS23, RNA in situ) PMID:16602821
- Zmynd15: (TS28, RNA in situ) PMID:16602821; (TS23, RNA in situ) PMID:16602821
- Oasl2: (TS28, RNA in situ) PMID:16602821
- Chrm5: (TS23, RNA in situ) PMID:16602821; (TS28, RNA in situ) PMID:16602821
- Mthfd2: (TS22, RNA in situ) PMID:14681479
- Bbs2 (Bardet-Biedl syndrome 2): (TS28, RNA in situ) PMID:16602821
- Sik1: (TS22, RNA in situ) PMID:14681479
- Ptcd1: (TS21, RNA in situ) PMID:16033648; (TS27, RNA in situ) PMID:16033648
- Sphkap: (TS26, RNA in situ) PMID:15226823
- Scmh1: (TS28, RT-PCR) PMID:21779340
- Pts: (TS22, RNA in situ) PMID:14681479; (TS28, RNA in situ) PMID:16602821
- Cdh26: (TS28, RNA in situ) PMID:25126785
- Adad2: (TS21, RNA in situ) PMID:16033648
- Shisal1: (TS22, RT-PCR) PMID:14973295; (TS27, RNA in situ) PMID:15226823
- Atp2b3: (TS22, RNA in situ) PMID:14681479
- Epha3: (TS23, RNA in situ) PMID:12971893
- Psmg1: (TS28, RNA in situ) PMID:16602821
- Gsn: (TS23, RNA in situ) PMID:16602821; (TS28, RNA in situ) PMID:16602821
- Mir194-2: (TS20, RNA in situ) PMID:28941704; (TS26, RT-PCR) PMID:17597072; 3 more
- Siah1b (siah E3 ubiquitin protein ligase 1B): (TS22, RNA in situ) PMID:14681479
- Pde6h: (TS28, RT-PCR) PMID:19805139; (TS28, RT-PCR) PMID:19014374; 1 more
- Cd151 (CD151 antigen): (TS28, RT-PCR) PMID:21779340
- Ikzf4: (TS28, RNA in situ) PMID:16602821; (TS23, RNA in situ) PMID:16602821
- Cldn5: (TS28, RNA in situ) PMID:16602821; (TS23, RNA in situ) PMID:16602821
- Tekt1: (TS22, RNA in situ) PMID:9786996
- Slc12a5: (TS23, RNA in situ) PMID:16602821; (TS28, RNA in situ) PMID:16602821
- Nts: (TS28, RNA in situ) PMID:16602821; (TS23, RNA in situ) PMID:16602821
- Rogdi: (TS28, RNA in situ) PMID:16602821; (TS23, RNA in situ) PMID:16602821
- Ehhadh: (TS23, RNA in situ) PMID:16602821; (TS22, RNA in situ) PMID:14681479; 1 more
- Slc29a1: (TS28, RNA in situ) PMID:16602821; (TS23, RNA in situ) PMID:16602821
- Glud1: (TS28, RNA in situ) PMID:16602821; (TS22, RNA in situ) PMID:14681479; 1 more
- Tcf7l2: (TS22, RNA in situ) PMID:14681479; (TS22, RNA in situ) PMID:17953485
- Ass1: (TS22, RNA in situ) PMID:14681479
- Clk2: (TS20, RNA in situ) PMID:15226823
- Gsk3a: (TS28, RNA in situ) PMID:16602821; (TS23, RNA in situ) PMID:16602821
- B4galt7: (TS22, RNA in situ) PMID:15226823; (TS26, RNA in situ) PMID:15226823
- Mcm8: (TS23, RNA in situ) PMID:21267068
- Evx2: (TS28, RNA in situ) PMID:16602821; (TS21, RNA in situ) PMID:15618518; 1 more
- Timp3 (tissue inhibitor of metalloproteinase 3): (TS27, RNA in situ) PMID:15226823
- U2surp: (TS27, RNA in situ) PMID:16033648; (TS21, RNA in situ) PMID:16033648
- St8sia2: (TS23, RNA in situ) PMID:16602821; (TS28, RNA in situ) PMID:16602821
- Mir182: (TS28, RT-PCR) PMID:19933188; (TS28, RT-PCR) PMID:23341629; 9 more
- Brd7: (TS28, RNA in situ) PMID:15226823; (TS28, RNA in situ) PMID:16602821; 2 more
- Tgfbi: (TS23, RNA in situ) PMID:16602821; (TS21, RT-PCR) PMID:30333037; 1 more
- Nuf2: (TS22, RNA in situ) PMID:14681479
- Rbm12b1: (TS21, RNA in situ) PMID:16033648; (TS27, RNA in situ) PMID:16033648
- Tbata: (TS23, RNA in situ) PMID:16602821; (TS28, RNA in situ) PMID:16602821
- Odc1 (ornithine decarboxylase, structural 1): (TS28, RNA in situ) PMID:16602821; (TS22, RNA in situ) PMID:14681479; 1 more
- Slc24a1: (TS28, RT-PCR) PMID:19805139
- Cdh5 (cadherin 5): (TS23, RNA in situ) PMID:16602821; (TS22, RNA in situ) PMID:14681479
- Vps26c: (TS22, RNA in situ) PMID:14681479
- Tkt: (TS22, RNA in situ) PMID:14681479
- Mirlet7c-1: (TS21, RNA in situ) PMID:31653921
- Dab1: (TS28, immunohistochemistry) PMID:29361558; (TS24, RNA in situ) PMID:29361558; 8 more
- Lck: (TS19, immunohistochemistry)
- Arpc1a: (TS28, RNA in situ) PMID:16602821
- Tph2: (TS28, RNA in situ) PMID:16602821; (TS23, RNA in situ) PMID:16602821
- Vsnl1: (TS28, RNA in situ) PMID:16602821; (TS23, RNA in situ) PMID:16602821; 1 more
- Scara3: (TS28, RT-PCR) PMID:23341629
- Chrm3: (TS28, RNA in situ) PMID:16602821; (TS23, RNA in situ) PMID:16602821; 1 more
- Bmp1 (bone morphogenetic protein 1): (TS28, RNA in situ) PMID:16602821
- Foxo1: (TS28, RNA in situ) PMID:16602821; (TS23, RNA in situ) PMID:16602821; 1 more
- Psme3ip1: (TS23, RNA in situ) PMID:21267068
- Myo1d: (TS28, RT-PCR) PMID:23341629
- Ccr6: (TS23, RNA in situ) PMID:16602821; (TS28, RNA in situ) PMID:16602821
- Frmd5: (TS23, RNA in situ) PMID:21267068
- Aco2: (TS22, RNA in situ) PMID:14681479; (TS28, RNA in situ) PMID:16602821; 1 more
- Sncb: (TS23, RNA in situ) PMID:16602821; (TS28, northern) PMID:14585981; 1 more
- Ercc4: (TS28, RNA in situ) PMID:16602821
- Crhbp: (TS24, RNA in situ) PMID:15226823
- Mir219a-2: (TS26, RT-PCR) PMID:17597072; (TS28, RT-PCR) PMID:17597072; 2 more
- Pno1: (TS27, RNA in situ) PMID:16033648; (TS21, RNA in situ) PMID:16033648
- Cdh1: (TS28, RNA in situ) PMID:25126785; (TS28, RNA in situ) PMID:16602821; 1 more
- Ptp4a1: (TS28, RNA in situ) PMID:15226823
- Dock8: (TS28, RNA in situ) PMID:16602821; (TS28, RT-PCR) PMID:23341629
- Sox2: (TS27, immunohistochemistry) PMID:22411557; (TS28, immunohistochemistry) PMID:22411557; 4 more
- Metrn: (TS22, RNA in situ) PMID:15085178; (TS24, RNA in situ) PMID:15226823; 1 more
- Twf1: (TS27, RNA in situ) PMID:15226823; (TS22, RNA in situ) PMID:14681479; 2 more
- Rlbp1: (TS28, RT-PCR) PMID:15939381; (TS28, RT-PCR) PMID:26876013
- Drd3: (TS23, RNA in situ) PMID:16602821; (TS28, RNA in situ) PMID:16602821
- Msmo1: (TS22, RNA in situ) PMID:14681479; (TS23, RNA in situ) PMID:16602821; 1 more
- Opn1mw: (TS25, RT-PCR) PMID:36631163; (TS21, RT-PCR) PMID:36631163; 18 more
- Baz1b: (TS28, RNA in situ) PMID:16602821; (TS21, RNA in situ) PMID:15618518; 1 more
- Nkx3-2: (TS28, RNA in situ) PMID:16602821; (TS23, RNA in situ) PMID:16602821
- Gp1bb: (TS23, RNA in situ) PMID:16602821; (TS28, RNA in situ) PMID:16602821
- Pola2: (TS22, RNA in situ) PMID:14681479
- Rbm8a (RNA binding motif protein 8a): (TS21, RNA in situ) PMID:16033648; (TS27, RNA in situ) PMID:16033648
- Plekhg1: (TS28, RT-PCR) PMID:23341629
- Dlx6 (distal-less homeobox 6): (TS28, RNA in situ) PMID:16602821; (TS22, RNA in situ) PMID:14681479; 1 more
- Lcorl: (TS27, RNA in situ) PMID:15226823; (TS26, RNA in situ) PMID:15226823; 1 more
- Scrib: (TS23, RNA in situ) PMID:12499390
- Ano3: (TS20, RNA in situ) PMID:19059364; (TS22, RNA in situ) PMID:19059364; 1 more
- Prox1: (TS22, immunohistochemistry) PMID:20558617; (TS28, RNA in situ) PMID:16602821
- Lrrc4: (TS23, RNA in situ) PMID:16602821; (TS28, RNA in situ) PMID:16602821
- Rbp1: (TS21, RNA in situ) PMID:15765518; (TS28, RNA in situ) PMID:16602821
- Clcn1: (TS28, RNA in situ) PMID:16602821; (TS23, RNA in situ) PMID:16602821
- Clu: (TS28, RNA in situ) PMID:15226823; (TS28, RNA in situ) PMID:16602821; 1 more
- Sf3a3: (TS21, RNA in situ) PMID:16033648; (TS23, RT-PCR) PMID:21283520; 2 more
- Elf3: (TS28, RNA in situ) PMID:16602821; (TS23, RNA in situ) PMID:16602821
- Adat1: (TS22, RNA in situ) PMID:14681479
- Nr1d2: (TS22, RNA in situ) PMID:14681479
- Tmbim6: (TS28, RT-PCR) PMID:23341629
- Elk1: (TS22, RNA in situ) PMID:14681479
- Sltm: (TS27, RNA in situ) PMID:16033648; (TS21, RNA in situ) PMID:16033648
- Mir143: (TS28, RT-PCR) PMID:19933188
- Wars1: (TS28, RNA in situ) PMID:16602821; (TS23, RNA in situ) PMID:16602821; 1 more
- Vcan: (TS28, RNA in situ) PMID:16602821; (TS23, RNA in situ) PMID:16602821
- Gch1: (TS22, RNA in situ) PMID:14681479
- Id4: (TS21, RNA in situ) PMID:15618518
- Foxm1: (TS27, RNA in situ) PMID:15618518; (TS22, RNA in situ) PMID:14681479; 2 more
- Bhlhe22: (TS27, RT-PCR) PMID:19191219; (TS27, RNA in situ) PMID:15618518; 3 more
- Tnnt2: (TS28, RT-PCR) PMID:23341629
- Ptprm: (TS22, RNA in situ) PMID:14681479
- Epb41: (TS23, RNA in situ) PMID:16602821; (TS28, RNA in situ) PMID:16602821
- Plagl1: (TS20, RNA in situ) PMID:11578877; (TS28, RNA in situ) PMID:16602821; 1 more
- Polr3gl (polymerase (RNA) III (DNA directed) polypeptide G like): (TS22, RNA in situ) PMID:14681479
- Plcb3: (TS22, RNA in situ) PMID:14681479
- Hdac5: (TS27, RT-PCR) PMID:28028172; (TS23, RNA in situ) PMID:16602821; 4 more
- Herc3 (hect domain and RLD 3): (TS23, RNA in situ) PMID:16602821
- Camk2d (calcium/calmodulin-dependent protein kinase II, delta): (TS23, RNA in situ) PMID:16602821; (TS28, RNA in situ) PMID:16602821
- S100a10 (S100 calcium binding protein A10 (calpactin)): (TS23, RNA in situ) PMID:16602821; (TS22, RNA in situ) PMID:14681479; 2 more
- Prdx2: (TS28, RNA in situ) PMID:15226823; (TS26, RNA in situ) PMID:15226823; 2 more
- Hnrnpd: (TS21, RNA in situ) PMID:16033648; (TS28, RNA in situ) PMID:16602821
- Btf3: (TS21, RNA in situ) PMID:15618518; (TS22, RNA in situ) PMID:14681479; 1 more
- Aoc3: (TS25, immunohistochemistry) PMID:18729210
- Gnao1: (TS28, RT-PCR) PMID:8858601; (TS24, RNA in situ) PMID:26755700; 6 more
- Nckipsd: (TS28, RNA in situ) PMID:16602821
- Whrn: (TS28, western) PMID:17584769
- Mtf2: (TS22, RNA in situ) PMID:17266133; (TS22, RNA in situ) PMID:14681479
- Zeb1: (TS23, RNA in situ) PMID:16602821; (TS24, immunohistochemistry) PMID:18192284; 1 more
- Septin6: (TS28, RNA in situ) PMID:16602821; (TS23, RNA in situ) PMID:16602821
- Cdin1: (TS23, RNA in situ) PMID:21267068
- Pak6: (TS28, RNA in situ) PMID:16602821; (TS23, RNA in situ) PMID:16602821
- Mbd1: (TS23, RNA in situ) PMID:16602821; (TS28, RNA in situ) PMID:16602821
- Adgrv1 (adhesion G protein-coupled receptor V1): (TS21, RNA in situ) PMID:11606593; (TS23, RNA in situ) PMID:11606593
- Entpd3: (TS22, RNA in situ) PMID:14681479
- Htr1a: (TS28, RNA in situ) PMID:16602821
- Adam17: (TS28, RNA in situ) PMID:11032903
- Slc16a1: (TS26, immunohistochemistry) PMID:15037112; (TS26, RT-PCR) PMID:15037112; 10 more
- Yap1 (yes-associated protein 1): (TS21, immunohistochemistry) PMID:27616714
- Slc22a17: (TS28, RNA in situ) PMID:16602821; (TS23, RNA in situ) PMID:16602821; 1 more
- Syne2: (TS22, RNA in situ) PMID:14681479
- Intu: (TS28, RNA in situ) PMID:16602821; (TS23, RNA in situ) PMID:16602821
- Dhh: (TS23, RNA in situ) PMID:16602821; (TS28, RNA in situ) PMID:16602821
- Kifc3: (TS28, RT-PCR) PMID:23341629
- Sorcs3: (TS26, RNA in situ) PMID:24715575
- Top2b: (TS28, RNA in situ) PMID:16602821; (TS23, RNA in situ) PMID:16602821
- Ptk2: (TS28, RNA in situ) PMID:15226823; (TS27, RNA in situ) PMID:15226823
- Idh2: (TS22, RNA in situ) PMID:14681479
- Pabpc6: (TS21, RNA in situ) PMID:16033648
- Aff1: (TS20, RNA in situ) PMID:9365243; (TS19, RNA in situ) PMID:9365243
- Gpsm2: (TS28, western) PMID:19122831; (TS28, RT-PCR) PMID:19122831
- A930004D18Rik: (TS28, RNA in situ) PMID:15226823
- Gm2a: (TS24, RNA in situ) PMID:15226823
- Sema3a: (TS27, western) PMID:22505034; (TS27, immunohistochemistry) PMID:22505034; 9 more
- Ptbp1: (TS27, RNA in situ) PMID:16033648; (TS21, RNA in situ) PMID:16033648
- Gnas: (TS23, RNA in situ) PMID:16602821; (TS28, RNA in situ) PMID:16602821
- Pdpk1: (TS28, RNA in situ) PMID:16602821; (TS23, RNA in situ) PMID:16602821
- Shmt2: (TS21, RT-PCR) PMID:30333037
- Icam2: (TS28, RNA in situ) PMID:16602821; (TS23, RNA in situ) PMID:16602821
- Limd2: (TS28, RNA in situ) PMID:16602821; (TS23, RNA in situ) PMID:16602821
- Zfp777: (TS27, RNA in situ) PMID:15618518
- Tox3: (TS23, RNA in situ) PMID:21267068
- Spc25 (SPC25, NDC80 kinetochore complex component, homolog (S. cerevisiae)): (TS28, RNA in situ) PMID:15226823
- Olig2: (TS22, RT-PCR) PMID:16815098; (TS28, RT-PCR) PMID:16815098; 6 more
- Trpm3: (TS27, RT-PCR) PMID:19933188; (TS28, RT-PCR) PMID:19933188; 2 more
- Robo2: (TS28, RNA in situ) PMID:16602821; (TS20, RNA in situ) PMID:10864955; 1 more
- Adcy6: (TS23, RNA in situ) PMID:16602821; (TS28, RNA in situ) PMID:16602821; 1 more
- Tbc1d17: (TS23, RNA in situ) PMID:16602821; (TS28, RNA in situ) PMID:16602821
- Tpm2: (TS28, RNA in situ) PMID:15226823
- Hmga2: (TS26, RNA in situ) PMID:16765103; (TS21, RNA in situ) PMID:16765103
- Copg2os2: (TS20, RNA in situ) PMID:17444492; (TS28, RT-PCR) PMID:23341629; 1 more
- Ndufb8: (TS22, RNA in situ) PMID:14681479
- Alx4: (TS22, RNA in situ) PMID:14681479
- Angpt2: (TS28, RNA in situ) PMID:16602821; (TS24, immunohistochemistry) PMID:18836739; 1 more
- Vegfb: (TS28, RNA in situ) PMID:16602821; (TS23, RNA in situ) PMID:16602821
- Dguok: (TS23, RNA in situ) PMID:16602821; (TS28, RNA in situ) PMID:16602821
- Esco2: (TS22, RNA in situ) PMID:14681479
- Nhs: (TS24, RNA in situ) PMID:14564667; (TS20, immunohistochemistry) PMID:19447104
- Rpp25: (TS22, RNA in situ) PMID:14681479
- Parva (parvin, alpha): (TS22, RNA in situ) PMID:14681479
- Kdm4b: (TS21, RNA in situ) PMID:15618518; (TS25, RNA in situ) PMID:27023172
- Ncoa6: (TS28, RNA in situ) PMID:16602821; (TS28, RNA in situ) PMID:10681503; 2 more
- Pou6f2 (POU domain, class 6, transcription factor 2): (TS28, RT-PCR) PMID:29370175; (TS28, western) PMID:29370175
- Nbas: (TS21, immunohistochemistry) PMID:29929043
- Atp6v1g1: (TS22, RNA in situ) PMID:14681479
- Cd81: (TS22, RNA in situ) PMID:14681479
- Riok2: (TS24, RNA in situ) PMID:15226823
- Trip13: (TS22, RNA in situ) PMID:14681479
- Nedd4l: (TS28, RNA in situ) PMID:16602821; (TS23, RNA in situ) PMID:16602821
- Smarcad1: (TS23, RNA in situ) PMID:1489724
- Hepacam: (TS22, RNA in situ) PMID:17953485; (TS22, RNA in situ) PMID:14681479
- Rhoa: (TS28, western) PMID:17653061; (TS19, immunohistochemistry) PMID:17653061; 1 more
- Hsd17b10: (TS22, RNA in situ) PMID:14681479
- Ilkap: (TS22, RNA in situ) PMID:15226823; (TS27, RNA in situ) PMID:15226823; 3 more
- Ralb: (TS24, RNA in situ) PMID:11025226; (TS19, RNA in situ) PMID:11025226; 2 more
- Letmd1: (TS28, RNA in situ) PMID:15226823; (TS27, RNA in situ) PMID:15226823
- Dtx1: (TS24, RNA in situ) PMID:11731257; (TS20, RNA in situ) PMID:11731257; 3 more
- Kcnh6: (TS28, RNase protection) PMID:14643686
- Bmp3: (TS28, RNA in situ) PMID:16602821
- B930093H17Rik: (TS22, RNA in situ) PMID:15226823; (TS28, RNA in situ) PMID:15226823; 1 more
- Pde9a: (TS23, RNA in situ) PMID:21267068; (TS22, RNA in situ) PMID:14681479
- Pafah1b2: (TS22, RNA in situ) PMID:14681479
- Cdh3: (TS28, RNA in situ) PMID:25126785; (TS28, RNA in situ) PMID:16602821; 2 more
- Uhrf1: (TS27, RNA in situ) PMID:15618518; (TS21, RNA in situ) PMID:15618518
- Zfp521: (TS28, RNA in situ) PMID:16602821; (TS23, RNA in situ) PMID:16602821; 2 more
- Map2k6: (TS22, RNA in situ) PMID:14681479
- Pcdhb13 (protocadherin beta 13): (TS28, RT-PCR) PMID:18279309; (TS24, RT-PCR) PMID:18279309
- Ccl17: (TS28, RNA in situ) PMID:16602821
- Neurod1 (neurogenic differentiation 1): (TS22, RNA in situ) PMID:17953485; (TS22, RNA in situ) PMID:9000438; 6 more
- Sirt6: (TS23, RNA in situ) PMID:16602821; (TS25, RT-PCR) PMID:30166529; 4 more
- Cbln2: (TS23, RNA in situ) PMID:16602821; (TS28, RNA in situ) PMID:16602821
- Pcp2: (TS23, RT-PCR) PMID:11520487; (TS27, RT-PCR) PMID:11520487; 5 more
- Pspc1: (TS27, RNA in situ) PMID:16033648; (TS21, RNA in situ) PMID:16033648
- Nkx2-4: (TS22, RNA in situ) PMID:14681479
- Sf3b3 (splicing factor 3b, subunit 3): (TS21, RNA in situ) PMID:16033648; (TS27, RNA in situ) PMID:16033648
- Thbs4: (TS26, immunohistochemistry) PMID:17320079; (TS23, immunohistochemistry) PMID:17320079; 2 more
- G3bp1: (TS27, RNA in situ) PMID:16033648; (TS21, RNA in situ) PMID:16033648; 1 more
- Dusp6 (dual specificity phosphatase 6): (TS23, RNA in situ) PMID:16602821; (TS28, RNA in situ) PMID:16602821
- Bmal1: (TS23, RNA in situ) PMID:21267068; (TS27, RNA in situ) PMID:15618518
- Hdgf: (TS28, immunohistochemistry) PMID:18570251
- Tmem94: (TS26, RNA in situ) PMID:15226823; (TS22, RNA in situ) PMID:15226823; 1 more
- Fam171b: (TS23, RNA in situ) PMID:16602821; (TS28, RNA in situ) PMID:16602821
- Stmn2: (TS21, RT-PCR) PMID:30333037
- Cgrrf1: (TS28, RNA in situ) PMID:15226823; (TS24, RNA in situ) PMID:15226823; 1 more
- Sfn: (TS22, RNA in situ) PMID:14681479
- Atf6: (TS19, immunohistochemistry) PMID:21044701
- Gstm2: (TS23, RNA in situ) PMID:16602821; (TS22, RNA in situ) PMID:14681479; 1 more
- Ndel1: (TS22, RNA in situ) PMID:14681479
- Spp1: (TS21, RT-PCR) PMID:30333037
- Aff3: (TS28, RNA in situ) PMID:16602821; (TS22, RNA in situ) PMID:14681479; 1 more
- S100a1: (TS28, RT-PCR) PMID:23341629
- Slc40a1: (TS28, knock-in reporter)
- Ppil4: (TS21, RNA in situ) PMID:16033648; (TS27, RNA in situ) PMID:16033648
- Ces2g: (TS22, RNA in situ) PMID:14681479
- Igfbp2 (insulin-like growth factor binding protein 2): (TS28, RNA in situ) PMID:16602821; (TS23, RNA in situ) PMID:16602821
- Glyr1: (TS28, RNA in situ) PMID:15226823
- Ubald1: (TS28, RNA in situ) PMID:15226823
- Anapc13: (TS27, RT-PCR) PMID:31609468; (TS28, RT-PCR) PMID:31609468; 1 more
- Fzd9: (TS28, RNA in situ) PMID:15226823
- Mir92-2: (TS26, RT-PCR) PMID:17597072; (TS22, RT-PCR) PMID:17597072; 2 more
- Ccpg1: (TS28, RT-PCR) PMID:17044933; (TS24, RT-PCR) PMID:17044933; 2 more
- Sox5: (TS22, RNA in situ) PMID:14681479
- Ephb1: (TS22, RNA in situ) PMID:12971893; (TS22, RNA in situ) PMID:14681479; 7 more
- Opa3: (TS22, RNA in situ) PMID:27106103; (TS24, immunohistochemistry) PMID:21613372; 2 more
- Adcy1: (TS22, RNA in situ) PMID:16615126; (TS22, RNA in situ) PMID:14681479
- Bmyc: (TS28, RNA in situ) PMID:16602821; (TS23, RNA in situ) PMID:16602821
- Daam1: (TS20, RNA in situ) PMID:15533824
- Mrpl53: (TS28, RT-PCR) PMID:23341629
- Cul5: (TS28, RT-PCR) PMID:29361558; (TS21, RT-PCR) PMID:29361558; 2 more
- Penk: (TS22, RNA in situ) PMID:14681479
- Dpysl4: (TS22, RNA in situ) PMID:14681479; (TS26, RNA in situ) PMID:15226823
- Ckm: (TS22, RNA in situ) PMID:14681479
- Gpr101: (TS22, RNA in situ) PMID:14681479
- Ccl9 (C-C motif chemokine ligand 9): (TS28, RT-PCR) PMID:23341629
- Gcnt1: (TS22, RNA in situ) PMID:14681479
- Fkbp7: (TS28, RNA in situ) PMID:16602821; (TS23, RNA in situ) PMID:16602821
- Faim: (TS28, RT-PCR) PMID:23341629
- Fgfrl1: (TS28, RNA in situ) PMID:16602821; (TS26, RT-PCR) PMID:25172430; 1 more
- Ncf1: (TS22, RNA in situ) PMID:14681479
- Edn2: (TS28, RT-PCR) PMID:23341629
- Unc5a: (TS20, RNA in situ) PMID:12351186
- Epha2: (TS28, RNA in situ) PMID:16602821
- Ttc3: (TS20, RNA in situ) PMID:9603993; (TS23, RNA in situ) PMID:9603993; 1 more
- Gnb2 (guanine nucleotide binding protein (G protein), beta 2): (TS28, RT-PCR) PMID:23341629
- Kcnk1: (TS28, RNA in situ) PMID:15226823; (TS27, RNA in situ) PMID:15226823
- Ackr3: (TS28, RNA in situ) PMID:16602821
- Plxna4: (TS22, RNA in situ) PMID:15661641
- Nedd4: (TS24, knock-in reporter) PMID:19345204
- Supt7l: (TS27, RNA in situ) PMID:16033648; (TS21, RNA in situ) PMID:16033648
- Acat2: (TS22, RNA in situ) PMID:14681479
- Kif4: (TS28, RT-PCR) PMID:21779340; (TS22, RNA in situ) PMID:14681479
- L3mbtl3: (TS21, RT-PCR) PMID:29977079
- Prrx1: (TS28, RT-PCR) PMID:21779340; (TS21, RNA in situ) PMID:15618518
- Cbln4: (TS23, RNA in situ) PMID:16602821
- Polr2b: (TS22, RNA in situ) PMID:14681479
- Cry2: (TS22, RNA in situ) PMID:14681479
- Ptprs: (TS22, RNA in situ) PMID:15226823; (TS28, RNA in situ) PMID:15226823; 3 more
- Cbfa2t2: (TS27, RNA in situ) PMID:19618476; (TS19, RNA in situ) PMID:19618476; 3 more
- Sgo1: (TS26, knock-in reporter) PMID:28748208; (TS23, knock-in reporter) PMID:28748208; 1 more
